Organism: Homo sapiens
Source: miEAA, NPInter mature

microRNAs (12):
hsa-miR-23c, hsa-miR-202-3p, hsa-miR-23a-3p, hsa-miR-199a-5p, hsa-miR-542-3p, hsa-miR-6884-5p, hsa-miR-199b-5p, hsa-miR-486-3p, hsa-miR-3129-5p, hsa-miR-130a-3p, hsa-miR-23b-3p, hsa-miR-216a-3p

microRNA set: NONHSAG025260
